Gene list: PMC4509978 F2
Species: Homo sapiens
Database: Enrichr library PFOCR Pathways 2023
Study: PMC4509978
Set type: genes read from a pathway figure of a published paper
Resource: https://pfocr.wikipathways.org/

Genes (9):
HEY2, PCNA, ATOH1, JAG2, PROX1, FGFR3, NOTCH1, FGF8, HES5
